Organism: Homo sapiens
Source: DisGeNET, all sources
Class: Neoplastic Process

Score below 0.1, mostly text-mined (6):
ID2, MITF, TFE3, TFEB, CD274, FOXP3

Disease: Renal Cell Carcinoma Associated with Xp11.2 Translocations/TFE3 Gene Fusions
UMLS: C1337036
